PFOCR Pathway Figure Associations 2023
Organism: Homo sapiens
Source: Harmonizome

PMC3024878__F1: CRP, IL6, MMUT
  Connectivity map of 42 epidemiological, genetic and clinical variables showing different output such as prevalent AD, prevalent VD, prevalent CIND and control cases (Pathway Figure Optical Character Recognition, )
PMC3192752__F5: BAAT, CYP7A1, CYP8B1
  Enteric Microbiome Metabolites Correlate with Response to Simvastatin Treatment (Pathway Figure Optical Character Recognition, )
PMC3096496__F6: MBD4, NEIL1, NEIL2, NTHL1, UNG
  Model depicting the generation and consequences of ROS-mediated base damage (Pathway Figure Optical Character Recognition, )
PMC2690992__F2: ARHGAP22, DOCK3, NEDD9, RAC1
  Signaling control of mesenchymal and amoeboid cell phenotypes (Pathway Figure Optical Character Recognition, )
PMC2681266__F1: EGFR, LTB, RELA, RELB
  NFKB activation in cancer (Pathway Figure Optical Character Recognition, )
PMC316768__F1: SDC1, SDC2, SDC3, TRA2A
  Model of somatic sex determination in C (Pathway Figure Optical Character Recognition, )
PMC2253531__F5: FADD, MET, MYD88, REL, TUB
  Induction of immune response to Wolbachia infection in S2 cells (Pathway Figure Optical Character Recognition, )
PMC3121779__F15: CD14, CDC42, LBP, PBK, RHO
  Protective effects of OxPLs against acute lung injury and endothelial barrier dysfunction (Pathway Figure Optical Character Recognition, )
PMC3077649__F7: EGR1, GRB2, SHE, SOS1
  Model of Egr-1/GGPPS/Erk1/2 pathway regulating insulin resistance in hyperinsulinism (Pathway Figure Optical Character Recognition, )
PMC3035032__F3: CDC42, COBL, FYN, PSD, PTEN, STAT3
  Simplified schematic illustrating molecular mechanisms of neurite regulation (Pathway Figure Optical Character Recognition, )
PMC2945208__F3: CDC25A, CDK2, CDK6, E2F3, NANOG, SOX2
  KEEPING AN EYE ON RETINOBLASTOMA CONTROL OF HUMAN EMBRYONIC STEM CELLS (Pathway Figure Optical Character Recognition, )
PMC2751538__F7: MTOR, TSC2, VEGFC
  Proposed VEGF-C/D cell signaling pathway to transduce LAM cell proliferation (Pathway Figure Optical Character Recognition, )
PMC2699281__F2: BAX, MDM2, MDM4
  Appetite for destruction: E3 ubiquitin-ligase protection in cardiac disease (Pathway Figure Optical Character Recognition, )
PMC2409614__F3: EGFR, FADD, FAS
  Development of tamoxifen (TAM)-resistant breast cancer and the changing role of oestradiol (E2) in the life and death of ER-positive cancer cells (Pathway Figure Optical Character Recognition, )
PMC3163839__F3: CA1, CA3, SIRT1
  Progression of amyloidogenesis in parahippocampal region and hippocampal formation of mediotemporal lobe (Pathway Figure Optical Character Recognition, )
PMC2064840__F9: SMAD2, SMAD3, SMAD4
  Divergent TGFB signaling pathways induce transcriptional regulation through Smads and translational regulation through the mTORC1 pathway (Pathway Figure Optical Character Recognition, )
PMC3238353__F1: ATF4, ATF6, ELF2
  ER stress and activation of the UPR signalling pathways (Pathway Figure Optical Character Recognition, )
PMC2713013__F7: IRAK1, IRAK4, MYD88, TRAF6
  MICROBE SENSING, POSITIVE FEEDBACK LOOPS, AND THE PATHOGENESIS OF INFLAMMATORY DISEASES (Pathway Figure Optical Character Recognition, )
PMC2716493__F1: BAD, BID, DIABLO, FAS
  Two main pathways involved in apoptosis regulation (Pathway Figure Optical Character Recognition, )
PMC2600878__F6: CXCL1, CXCR2, ICAM1, SYK
  Syk signaling is necessary for E-selectin-induced LFA-1-ICAM-1 association and rolling but not arrest (Pathway Figure Optical Character Recognition, )
PMC2779132__F6: FGF10, FGF8, PI4KA, TBX5
  Schematics of the proposed participation of Pi4ka and PI3Ks in the FGF signaling cascade in the developing fin bud mesenchyme (Pathway Figure Optical Character Recognition, )
PMC3140648__F1: ARC, BDNF, RASGRF1
  D1 receptor signaling cascades in striatonigral/direct pathway neurons (Pathway Figure Optical Character Recognition, )
PMC3224806__F1: APC, CXCL10, CXCL9, IFNG
  Deciphering the role of Th17 cells in human disease (Pathway Figure Optical Character Recognition, )
PMC2712597__F6: MOCS3, NFS1, RHD, URM1
  Ubiquitin-like protein activation by E1 enzymes: the apex for downstream signalling pathways (Pathway Figure Optical Character Recognition, )
PMC2784308__F1: ASIP, MC1R, TYR, TYRP1
  An illustration of the MC1R pigmentation pathway and the loci implicated in melanoma risk (Pathway Figure Optical Character Recognition, )
PMC2991085__F2: BACH1, KEAP1, MAF
  Stress-Activated Cap'n'collar Transcription Factors in Aging and Human Disease (Pathway Figure Optical Character Recognition, )
PMC3218540__F2: CBS, DHFR, MTHFR
  Folate metabolic pathway (Pathway Figure Optical Character Recognition, )
PMC1382215__F1: NAGK, NAGS, OAT, OTC
  The de novo arginine biosynthetic pathway (Pathway Figure Optical Character Recognition, )
PMC2867902__F6: ELOVL6, FAS, PNPLA3, SCD
  A feed forward loop for nutritional regulation of PNPLA3 (Pathway Figure Optical Character Recognition, )
PMC3157194__F4: EGFR, FOS, KRAS, MRAS, NLK, NTF3
  Interaction between MAPK signaling pathway-related genes and miRNAs (Pathway Figure Optical Character Recognition, )
